Phenotype: Partial anomalous pulmonary venous return
Species: Homo sapiens
Database: Human Phenotype Ontology gene annotations
Description: A form of anomalous pulmonary venous return in which not all pulmonary veins drain abnormally. Partial anomalous pulmonary venous return frequently involves one or both of the veins from one lung.
Identifier: HP:0010773
Synonyms: PAPVC; PAPVD; PAPVR; Partial anomalous pulmonary venous connection; Partial anomalous pulmonary venous drainage
Parent terms: is a Anomalous pulmonary venous return
Child terms with annotated genes: Scimitar anomaly (4)

Genes with this phenotype in their diseases (11):
- CIROP (ciliated left-right organizer metallopeptidase): visceral heterotaxy 12 (OMIM:619702, 1/21)
- DAND5 (DAN domain BMP antagonist family member 5): visceral heterotaxy 13 (OMIM:621079, 1/1)
- FOXF1 (forkhead box F1): alveolar capillary dysplasia with misalignment of pulmonary veins (OMIM:265380, 1/14)
- KDM6B (lysine demethylase 6B): neurodevelopmental disorder with coarse facies and mild distal skeletal abnormalities (OMIM:618505, 1/1)
- MED12 (mediator complex subunit 12): cholestasis-pigmentary retinopathy-cleft palate syndrome (OMIM:301068, 1/4)
- MYRF (myelin regulatory factor): cardiac-urogenital syndrome (OMIM:618280, 1/2)
- NODAL (nodal growth differentiation factor): heterotaxy, visceral, 5, autosomal (OMIM:270100, 1/14)
- SMAD2 (SMAD family member 2): congenital heart defects, multiple types, 8, with or without heterotaxy (OMIM:619657, 1/2)
- SMC1A (structural maintenance of chromosomes 1A): developmental and epileptic encephalopathy, 85, with or without midline brain defects (OMIM:301044, 1/10)
- TMEM260 (transmembrane protein 260): structural heart defects and renal anomalies syndrome (OMIM:617478, 1/4)
- WT1 (WT1 transcription factor): Meacham Winn Culler Syndrome (OMIM:608978, 1/13)

Further genes annotated to more specific terms (2):
- KDM6A (lysine demethylase 6A)
- KMT2D (lysine methyltransferase 2D)
